glaucoma, normal tension, susceptibility to
Homo sapiens, GenCC gene-disease validity submissions

Identifier: MONDO:0011693

Genes (1):
- OPTN (optineurin): definitive (autosomal dominant, ClinGen) PMID:11834836 PMID:12920093
